Organism: Homo sapiens
Source: Harmonizome dataset GeneRIF Biological Term Annotations
Set type: biological term
Association: gene-biological term associations from literature-supported statements describing functions of genes
Measurement: association by literature curation

Genes (619):
FABP6, MAP6, RBFOX3, MMP3, SIRPB1, SLC22A5, CD36, RAPGEF4, CTSS, KAT2B, SHBG, CYP3A7, PTHLH, CRP, LACRT, SH3GL2, TPST1, BRCA1, DDAH2, KCTD5, NHERF1, APOA5, CKB, PMCH, PNPLA2,
KPNA2, WRN, EGLN1, DGAT1, LEP, SDC1, L1CAM, RET, ITGA3, AK1, LANCL2, PRNP, RETN, PROP1, TK2, GATA6, EDN1, HPBP, MAP1A, GYPB, HTR2A, APEX2, TNF, FBP1, TNNT2,
TERT, FST, OGT, WFDC2, OGA, FNDC5, PIK3R1, VDR, IGF1R, DOT1L, HP, F2R, VHL, SP7, INSR, MMP1, PDX1, IL1A, MESD, SPP2, GLUL, TRIM63, BSN, PON1, TRAF6,
GLYAT, BSCL2, IL15, AFP, PCSK9, TBCB, FOXA2, TBC1D22A, CDK4, SPTLC1, RPL21P7, FGF21, CHGA, ADAMTS13, CDX2, MMP9, EPO, GC, CASR, ITLN1, MC4R, SOD1, CCT3, APOA1, WNT10B,
HSPB1, TPST2, CRYM, TLR6, CX3CL1, ABCC8, NOS3, GREM1, PNPLA3, LRP5, TAP1, SOCS3, CYP11B2, HP1BP3, TRIM28, CYP11A1, SPARC, DNAJC6, BMP2, AIFM1, CLTRN, NPPB, FGF23, FHIT, OPRM1,
PPARD, CTSB, FLT1, GAA, ERCC2, TUBB2B, PRXL2A, MCHR1, HK1, GGT1, ACE2, EPB41L3, GPER1, SERPINA3, GLRA1, FABP2, IGF1, ILF3, TNFRSF1B, TTC9C, IGHA2, ATCAY, GGCX, CRYAA, NOCT,
PTH1R, MPO, MGMT, ACSM3, TAOK1, GGPS1, ATP2B4, GIT1, APPL1, SLC6A3, TMEM18, TREML1, IRX3, ALOX15, TNFRSF11B, PGM1, DDX5, MIR126, MB, TAOK2, FCAR, NCF1, INS, KEL, MSTN,
MOG, LEPQTL1, TIMP2, MIR325, DRD4, ACTN3, SPTLC3, GOLPH3, RLBP1, APP, EGF, MOCS3, SRSF7, APLN, ESR2, CTNND2, CYP19A1, PTGS2, DST, SLC2A9, GHSR, C3, SEPTIN4, GAD2, SORBS1,
LGR4, ADRB3, APOBEC3G, NONO, PISD, INPP4B, P2RX7, MC3R, WNT3A, HLA-B, COMT, PPT1, ACKR1, CALR, NPY, HSPA1A, ACTN2, PTGES2, S100B, LCN2, PTH2R, LRG1, SCD, GSN, HTR1B,
MAPK8, MAOA, PURA, RBP4, CHRNB4, TGFBR2, TGFB3, DKC1, TNFSF13B, LRRK2, PCSK1, NFKB1, COMP, STUB1, ERMN, CST3, SFPQ, ANKRD2, AVPR1A, TEK, GJC1, PIK3CB, DES, FGF19, F7,
AKT1, ATP2A2, PRDX2, IL6, IL6R, FHL1, IGF2, IRS4, CCR2, LIPC, NR5A1, RARA, EXT1, CGB5, PTEN, LEPR, TGM1, VEGFA, LIPE, KIR3DL2, ERBB3, GH2, TFRC, CYP3A5, BDNF,
GEMIN7, TPPP3, CAMP, ALPL, NTRK2, PPARGC1A, HSP90AB1, SERPINE1, VAPB, GOLGA4, PLEC, BRD4, PLAT, UCHL1, LRP1, OGDH, CFH, ABCG5, NR1D2, RGS2, PLTP, NEUROG3, ENPP1, ECE1, PLK1,
MZF1, AHI1, P2RX4, MYL12B, UQCRC1, HTRA1, FBXO32, ANKH, CYP17A1, GGT2P, ADIPOQ, PCSK7, ZNF136, UCP2, DMC1, TNFAIP3, GAPDH, HSPA5, DAP3, NRF1, ERBB2, EIF4G1, HMGA1, PBX1, CYP21A2,
SFRP5, TNNI3, PRKCD, HNRNPU, PNOC, NRXN3, TP53, CETP, TACSTD2, FUBP1, ANGPTL3, PGM2, NR5A2, IDH1, PLA2G15, CDT1, TGFB2, C1QB, GIPR, CHI3L1, SREBF1, FXN, RTN4, ADD1, NCOA3,
HSD11B1, FAM241A, CFTR, ACVR2B, PFKM, NPPA, TF, ERCC6, ATP6V0D1, PDIA4, PIK3CA, LRP1B, GSPT1, APOC1, CALCR, EIF4E, SIRPA, IL15RA, CP, HAVCR2, CNR1, GSK3B, IL1RN, MIR22, NSFL1C,
BMP4, MAK, HIF1A, STOML2, COL1A1, HNRNPK, LMNA, NDUFV2, ABCB1, ABCG8, UCP3, CNP, INHBB, GCG, CYBA, AGRP, AGER, SIRT1, DKK1, PROM1, WNT16, CTSG, NOTUM, TSC1, FYB1,
KIF21A, TPSAB1, OPA1, SERPINA12, HLCS, TOP2A, FTO, ADRB1, SNRPN, C1QA, CXCL8, RARRES2, AR, APOC2, THADA, PGR, GPT, METAP2, CAPN1, CD14, MEPE, TXNDC16, FKBP10, CHRNA6, RALGAPA2,
PRDM16, TFF3, APOC3, ATP1A2, PPP1R9B, ITGAM, TRIM3, BAX, KL, GNB3, CNTFR, STAT1, BCL2, CDKN1A, NUDT3, ZG16B, MTCH2, HLA-E, NAMPT, IAPP, SOSTDC1, AGTR1, TNFSF11, APOE, CAPN10,
TGM2, FAAH, HSPE1, PRKCG, AMH, STMP1, SERPING1, HLA-G, TCF7L2, CAPN3, CADM3, FDFT1, B2M, CCR5, PRDX6, VIM, FGF1, TCIRG1, FOXO1, ICAM1, IGFBP2, WDR1, MCAM, PSAP, NUCKS1,
STRN, PTN, SNCA, IL18, CLU, F2, CCL2, APOB, UBE2N, PER3, ALB, CXCR4, FARSA, SEMA3B, NUCB2, PKP4, HRG, GH1, PRL, CHRNA5, AQP9, GDF15, NPY2R, TGFB1, TMPRSS11D,
GFAP, SDHB, SGIP1, INSIG2, SUMO1, CDKAL1, QPCTL, SNCB, MT1A, LPL, PPARG, IGFBP3, CYBB, CCNT1, CD38, KLK3, ACE, S100A1, TERC, ESRRA, H2AX, ATF6, PTH, STAT5B, NGB,
CNTLN, SGMS2, MTHFR, TNFRSF1A, GJA1, SERPINA6, MTNR1B, MMP2, AKT3, MAP2, PXN, PEBP1, TLR4, AHSG, FHL3, GBA1, SOST, CXCL10, ADH5, MYO1D, LRP4, ERRFI1, SLC6A4, LMNB2, TK1,
MECP2, GJB1, CHRNA4, CRYAB, CSNK2A1, EFHD2, NT5C2, ESR1, CHRNA3, CD34, EPB41L1, HTN1, ADRB2, NUP88, MTOR, DPP3, PGF, PLA2G7, EGFR, CD53, FFAR4, SIM1, CRYGD, ADRA2A, FFAR3,
KYAT3, FGF2, BAG6, MIF, CHP1, SUMO2, IRF7, SPTLC2, BGLAP, TTR, MAPT, SLC44A2, RNLS, FABP4, CCR3, NUP153, NEK2, SRSF6, PSEN1, GHRL, IKBKG, HOMER1, CSF3, CMA1, ITGB2,
IDE, FGF3, TRIB2, EIF2AK4, DRD2, CCN2, HNRNPA0, SGMS1, SLC14A1, NR3C1, HHEX, HIF1AN, LALBA, RAN, CARTPT, MUC16, NCK1, AGT, IL1B

Gene set: mass
